Rhipidomys leucodactylus: curated Gene Ontology annotations
Source: UniProt-GOA
Evidence codes: ISS sequence or structural similarity

mitochondrial inner membrane (cellular component, GO:0005743)
- MT-CYB (Cytochrome b): located in, ISS
